# OC316

Organism: Homo sapiens
Source: Harmonizome dataset CCLE Cell Line Gene Mutation Profiles
Set type: cell line
Association: gene-cell line associations by mutation of gene in cell line
Measurement: gene mutation by hybrid capture sequencing

disease: adenocarcinoma, low differentiated; G3 FIGO stage IV (pleural metastasis) (Cell Line Ontology, CLO_0008233)

Genes (307):
CDKL3, LRP1B, TNFRSF11B, WDHD1, MSH3, GLYATL2, MAPKAPK3, BLNK, ACVR1C, PDCD11, EML4, ARFGEF1, HECW1, MAP4K4, MAP3K6, MAPK7, ROBO2, TP63, TET1, FN1, DAPK1, CAD, AXIN2, PNCK, HAPLN1,
SORL1, HIPK3, CNTN5, MAP3K5, SIX4, MAP3K13, TIMP3, EXT2, BRCA2, MAP3K7, EIF4A2, JAG1, ABL2, NEK9, ILK, RPS6KA5, KMT2A, F8, P2RX7, EPS15, PAX3, RNF130, ITPR2, FBN2, PASK,
MAP3K14, MAPK8, KDM5A, TNFRSF9, GCNT2, PCDH15, TTBK2, KAT6B, EP300, IGFBP5, CSNK1D, KMT2C, CHD8, FES, CSNK1E, PPP3CA, NSD2, USP6, AGAP2, ABCA3, STK36, GRK4, HDLBP, CLTCL1, TTN,
STK10, GRIN2B, MCF2, ABCC4, ETV4, PKN3, RRM2, MAP3K1, ZBTB16, CSF2, CDH11, ZMYND10, ALK, TYK2, ATR, CRTC1, GRIK1, TTBK1, SIK2, TIAM1, CDC73, EPHB2, ITPR1, LRGUK, BCL9,
PSIP1, LRP1, MCM3AP, PDGFB, CARD11, MYH11, THRAP3, AAK1, ALPK2, RPS6KA3, SLK, RECQL4, ADGRG4, ATRX, MFSD2A, BIRC6, CD79A, STK25, ADAM28, BRSK1, TNIK, ERBB4, VRK3, BTK, DIP2C,
FLNA, NIPBL, MOS, INHBA, NFKB1, DMPK, KSR1, EPHA4, IKZF1, KALRN, UBE2O, PDE4DIP, TRIM33, ITGB1, FANCA, ACVR2A, PLK2, PIK3C2A, FLI1, STRADA, CDX2, RGL2, PTEN, LNX2, RAD50,
TGFBR2, FLT1, PMS1, GLI2, FZD1, ASPSCR1, TNFRSF8, TGFB3, TRPM6, RPTOR, ACACA, PIK3CA, GNAS, LTBP3, UBR5, NUP210, NEK3, HOXD10, ARID1A, TRPS1, SACS, PMS2, NFATC1, PI4KA, NOTCH2,
CEP43, HDAC6, FGFR4, ETV1, DDR1, PLEKHA5, DAPK2, LRRK2, MAP4K1, AKAP9, PRKG1, EPHA6, MARK3, STAT5B, MSH2, EXT1, OBSCN, CASP9, IKBKB, PPM1E, ALPK1, DAPK3, HIF1A, TOP2B, LRRC7,
NUDT11, FBXW7, HOXA11, FMN2, ABL1, ARHGEF12, ARHGAP29, SERPINA12, GUCY2C, SFPQ, CDC42BPA, ATM, TCERG1L, CDK2, NFIA, RASGRF2, TAB2, BCL3, WEE2, SPEN, FURIN, PKHD1, BOK, RBL1, EPHA1,
RAPGEF2, RPL22, PHF3, FNBP1, ZNF423, PRKDC, CTBP1, NPM1, STK31, TMEM123, PIK3CG, EPHB1, HNRNPH1, PHKG1, SMC2, WRN, STK24, DNAH8, NR1H2, ADAM32, NF1, SDHB, IL6ST, MYC, MYCL,
TGFBR1, CCR4, FASN, TENM1, LRP2, JAK1, CDK19, CUBN, BRAF, LATS2, RBL2, POMK, CLTC, WEE1, NPR1, UNC13C, RIPK3, CREB3L2, EIF3A, HNF1A, ITGB4, ERBB3, UNC79, RAG1, TEK,
NIN, TSSK2, REM1, GRIA3, ATP11A, BCL6, ADAMTS18, RASA3, RASA1, PPP1R3A, PCM1, AKAP12, TPM3, PICALM, MAP2K7, N4BP2, MAPK10, ADARB2, CTBP2, NCAM1, TRRAP, MAML3, EWSR1, MPL, VRK2,
DOCK3, F12, SLCO4A1, ESS2, RBM15, MLLT6, TAOK3
